# multiple epiphyseal dysplasia 4

Organism: Caenorhabditis elegans
Source: Alliance of Genome Resources disease annotations
Evidence codes: IEA electronic annotation

A multiple epiphyseal dysplasia that has material basis in homozygous mutation in the SLC26A2 gene on chromosome 5q32.

Associated genes (4):
- sulp-4 (STAS domain-containing protein): implicated via orthology, IEA based on SLC26A2 (Hsa)
- sulp-2 (STAS domain-containing protein): implicated via orthology, IEA based on SLC26A2 (Hsa)
- sulp-5 (STAS domain-containing protein): implicated via orthology, IEA based on SLC26A2 (Hsa)
- sulp-3 (Sulfate permease family protein 3): implicated via orthology, IEA based on SLC26A2 (Hsa)

Identifier: DOID:0070300
Synonyms: autosomal recessive multiple epiphyseal dysplasia; EDM4; MED4; MULTIPLE EPIPHYSEAL DYSPLASIA TYPE 4; multiple epiphyseal dysplasia with bilateral patellae; multiple epiphyseal dysplasia with bilayered patellae
Parent terms: is a autosomal recessive disease; is a multiple epiphyseal dysplasia
